Organism: Xenopus tropicalis
Source: Gene Ontology annotations
Aspect: molecular function
Evidence codes: IBA biological aspect of ancestor; IEA electronic annotation; ISS sequence or structural similarity

Genes annotated directly (5):
- wac (WW domain containing adaptor with coiled-coil): enables, ISS; IBA
- pcf11 (PCF11, cleavage and polyadenylation factor subunit): enables, IEA; IBA
- paf1: enables, ISS; IBA
- uvssa (UV stimulated scaffold protein A): enables, ISS; IBA
- znf326 (zinc finger protein 326): enables, ISS

Genes annotated directly: enables, IBA (8):
supt4h1, rprd1b, rprd1a, ctr9, llph, cdc73, rprd2, elof1

Further genes annotated to more specific terms (7):
gtf2f1, leo1, rtf1, scaf1, scaf4, pcif1, gtf2e2

GO term: RNA polymerase II complex binding
Binding to an RNA polymerase II core enzyme, a multisubunit eukaryotic nuclear RNA polymerase typically composed of twelve subunits.
Identifier: GO:0000993
Synonyms: RNA polymerase II core binding; RNAP II core binding
Parent terms: is a RNA polymerase core enzyme binding
Child terms with annotated genes: RNA polymerase II general transcription initiation factor binding (2); RNA polymerase II C-terminal domain binding (8)
